microRNA: hsa-miR-3198
Species: Homo sapiens
Database: DIANA-TarBase v9

Targets supported by HITS-CLIP (6):
- LDHA (lactate dehydrogenase A)
- GATAD2B (GATA zinc finger domain containing 2B)
- CEBPD (CCAAT enhancer binding protein delta)
- GAPDH (glyceraldehyde-3-phosphate dehydrogenase)
- ATP5F1B (ATP synthase F1 subunit beta)
- CAPRIN1 (cell cycle associated protein 1)
